trachea cartilage
Mus musculus, Alliance of Genome Resources curated wild-type expression

Identifier: EMAPA:35875
Parent terms: is a respiratory system cartilage; is a trachea connective tissue
Aspect: anatomical structure

Genes expressed here (34):
- Adamts5 (ADAM metallopeptidase with thrombospondin type 1 motif 5): (TS28, knock-in reporter)
- Adgrb2 (adhesion G protein-coupled receptor B2): (TS28, knock-in reporter)
- Adgrg6 (adhesion G protein-coupled receptor G6): (TS28, knock-in reporter) PMID:31215653
- Adipor2 (adiponectin receptor 2): (TS28, knock-in reporter)
- Anxa5 (annexin A5): (TS28, immunohistochemistry) PMID:11731255
- Cacng4 (calcium channel, voltage-dependent, gamma subunit 4): (TS28, knock-in reporter)
- Ceacam1 (CEA cell adhesion molecule 1): (TS27, RNA in situ) PMID:2133556
- Celsr2 (cadherin, EGF LAG seven-pass G-type receptor 2): (TS28, knock-in reporter)
- Cep164 (centrosomal protein 164): (TS28, knock-in reporter) PMID:31990917
- Chst3 (carbohydrate sulfotransferase 3): (TS28, knock-in reporter)
- Clca2 (chloride channel accessory 2): (TS28, knock-in reporter)
- Dmp1 (dentin matrix protein 1): (TS28, western) PMID:26428891
- Edil3 (EGF-like repeats and discoidin I-like domains 3): (TS27, knock-in reporter) PMID:27505251
- Efemp2 (epidermal growth factor-containing fibulin-like extracellular matrix protein 2): (TS28, knock-in reporter)
- Foxf1 (forkhead box F1): (TS28, knock-in reporter) PMID:12711542
- Fzd1 (frizzled class receptor 1): (TS28, knock-in reporter)
- Fzd8 (frizzled class receptor 8): (TS28, knock-in reporter)
- Gabbr1 (gamma-aminobutyric acid type B receptor subunit 1): (TS28, knock-in reporter)
- Gsk3b (glycogen synthase kinase 3 beta): (TS28, knock-in reporter)
- Lmbr1l (limb region 1 like): (TS28, knock-in reporter)
- Mapkapk2 (MAP kinase-activated protein kinase 2): (TS28, knock-in reporter)
- Mepe (matrix extracellular phosphoglycoprotein with ASARM motif (bone)): (TS28, immunohistochemistry) PMID:26428891; (TS28, western) PMID:26428891
- Mmp16 (matrix metallopeptidase 16): (TS28, knock-in reporter)
- Mtmr1 (myotubularin related protein 1): (TS28, knock-in reporter)
- Mtmr2 (myotubularin related protein 2): (TS28, knock-in reporter)
- Pkd1 (polycystin 1, transient receptor potential channel interacting): (TS28, knock-in reporter) PMID:11593033
- Ppm1f (protein phosphatase 1F (PP2C domain containing)): (TS28, knock-in reporter)
- Runx1 (runt related transcription factor 1): (TS28, knock-in reporter) PMID:12811823
- Sema6c (sema domain, transmembrane domain (TM), and cytoplasmic domain, (semaphorin) 6C): (TS28, knock-in reporter)
- Slc40a1 (solute carrier family 40 (iron-regulated transporter), member 1): (TS28, knock-in reporter)
- Slc9a6 (solute carrier family 9 (sodium/hydrogen exchanger), member 6): (TS28, knock-in reporter)
- Snai1 (snail family zinc finger 1): (TS28, immunohistochemistry) PMID:22869142
- Sstr1 (somatostatin receptor 1): (TS28, knock-in reporter)
- Tgfbr1 (transforming growth factor, beta receptor I): (TS28, knock-in reporter)
